# estrogen resistance syndrome

Organism: Homo sapiens
Source: GenCC gene-disease validity submissions

Genes (1):
- ESR1 (estrogen receptor 1): limited (autosomal recessive, Ambry Genetics); limited (autosomal recessive, Labcorp Genetics (formerly Invitae)) PMID:8090165 PMID:23841731; supportive (autosomal recessive, Orphanet) PMID:8090165 PMID:23841731; strong (autosomal recessive, PanelApp Australia) PMID:23841731 PMID:24152274

Identifier: MONDO:0014148
